Organism: Homo sapiens
Source: Probes & Drugs

Targets (11):
- GAA (alpha glucosidase): biochemical pActivity 4.6
- MAPT (microtubule associated protein tau): biochemical pActivity 4.5
- FFP: biochemical pActivity 4.3
- FTL (ferritin light chain): biochemical pActivity 4.5
- HPGD (15-hydroxyprostaglandin dehydrogenase): biochemical pActivity 4.4
- ALOX12 (arachidonate 12-lipoxygenase, 12S type): biochemical pActivity 5.0
- TSHR (thyroid stimulating hormone receptor): biochemical pActivity 5.8
- ALDH1A1 (aldehyde dehydrogenase 1 family member A1): biochemical pActivity 4.9
- HSD17B10 (hydroxysteroid 17-beta dehydrogenase 10): biochemical pActivity 5.5
- KDM4E (lysine demethylase 4E): biochemical pActivity 4.65
- ALOX15 (arachidonate 15-lipoxygenase): biochemical pActivity 5.5

Compound: PD230710
